Organism: Homo sapiens
Source: ChEA3 tissue library, adipose
Content: genes co-expressed with the factor in samples of this tissue

Co-expressed genes (300):
SLC24A2 MTRNR2L6 MAPK8IP2 BRINP2 MTRNR2L11 KIF21A CHP1 PEG10 HLCS NDUFS1 MTRNR2L10 CMYA5 ACAA2 HADHA GAS2L3 MTRNR2L8 ADCY1 MTRNR2L3 CHI3L2 PLIN2 AC104772.1 HSD17B12 TENM4 DLAT KLHDC7B
MTRNR2L1 ERV3-1 RP11-309L24.6 ALG9 FCRLA CKMT2 MTRNR2L12 ACSL3 DERL1 ZYG11B PCK1 DNAH10 PANK3 NANOS1 PDHX MOGAT1 FBXO10 PTPRK CA5B CYCS OTUB2 OSBPL11 STK39 GXYLT2 SLC25A51
HAVCR1 RP11-302M6.4 ACACA BBOX1 DNAH14 RIMS4 LALBA INSIG1 CHIAP2 WSB2 CYP51A1 LETM1 REST TRIM24 MKNK2 IDI1 CMB9-22P13.1 NUPR1 FAR2 ASS1P11 PLCXD1 ATR PPIHP1 GLRX2 HACD3
NUDT19 MTRNR2L4 PANK1 ZSCAN31 ETFDH TXLNG CTC-432M15.3 UBQLN1 NPAS2 GATC AP3B2 PDK1 UTP11 STARD7 RBM24 HADHB PCDHAC2 MAPK10 FCRLB SUPV3L1 CASP7 RP11-1113L8.6 APOC1 MIA3 RP11-1035H13.3
SLC9A6 STARD4 SLC25A52 BCKDHB LIMS1 LRRN4CL DUSP6 ATMIN CLCA2 PCCB PTCD3 PRELID3BP7 LGALS12 ALAS1 CSRNP2 RPL7L1P3 SCO1 TRHDE MSMO1 KRT79 NBR2 RET AKAP5 AMBRA1 CLGN
REN TMEM63C ACSF2 FERRY3 PDSS2 TET1 TUB OR4K7P FANCE TMEM69 LPCAT3 FADS1 KIAA1958 SUMO1P3 UQCRFS1P1 TOPORSLP CXADRP1 GBE1 SV2A IBTK OR52K3P MARS2 FAM86DP HSPA9 DHTKD1
FASTKD5 ATP6V1A GNE ZNF280C PDHA1 DUSP10 SLC16A7 PCDHAC1 H1-6 PRORP HMGCR NKIRAS2 LPIN1 ANKRD9 KLHL11 ANKDD1B VILL ATF5 GSK3B PLA2G3 OR8B2 ADGRB2 CPT2 MTPAP POLR3B
DIXDC1 ARHGAP20 TRPM8 APOC1P1 FBXO8 CFHR3 COQ2 MTRNR2L5 RAP1GDS1 MRPL19 GFM2 SLC39A9 SELENOI MVD SSTR3 BEST1 RP11-613M10.8 GPRASP3P1 RP11-575G13.2 CD96 BMPER FABP5P1 OR13C3 OR7E7P RP11-528A10.2
ACSS2 UQCC1 DDIT4L PPARGC1A ZNF134 INSYN1 YARS2 MRPL30 RP11-234B24.6 LNPK CLMN MIEF1 TMX2P1 PAICSP1 QRSL1 ZNF91 ACAT2 ADAM24P AC005336.4 ECHDC1 RP11-419L20.2 SAR1B RP11-38C17.1 GFPT1 TRUB2
RPP25 USP51 CIMIP7 MTND1P2 NCOA4 IP6K3 DNAH10OS LRRC4 MRPS30 TMTC2 NQO2 PCDHGA2 CHST8 MICU1 ZNF90P3 ABBA01000934.1 KLHDC8B DCTN4 AC090094.1 RP11-1217F2.18 RP5-864K19.6 PCDH7 MSC CACUL1 VANGL1
MRPS10 QPRT COX18 MED9 SCAMP5 SLC16A1 ATP12A C5orf22 RPL5P18 NXPH4 HOMEZ ATP10A TMX2 RDH11 KRTAP10-4 ACAD8 CUBNP1 TMEM53 ACY1 FEM1A PCDH18 LIMS3 SLC35F6 TMEM169 MVK
USP32 CDKN1A GRAMD4P7 ZNF772 HMGCS1 CLPB TRIB3 RP11-111H13.1 RP11-332P22.2 AC127070.1 SGPL1 MRPL58 IRGQ CA5BP1 PDHB CTC-260F20.3 ZNF124 TEFM PM20D1 TRMT10C TSHR H3C6 PTCD2 MOSPD2 CLCN5

Transcription factor: NHLH1 (nescient helix-loop-helix 1)
